Organism: Rattus norvegicus
Source: Rat Genome Database disease ontology annotations
Evidence codes: ISO sequence orthology

Genes annotated directly (19):
- Kdm6a (lysine demethylase 6A): ISO from ClinVar PMID:23076834
- Nf1 (neurofibromin 1): ISO from ClinVar PMID:21354044
- Gatad2b (GATA zinc finger domain containing 2B): ISO from ClinVar PMID:25741868
- Tbck (TBC1 domain containing kinase): ISO from ClinVar PMID:25741868
- Igf1r (insulin-like growth factor 1 receptor): ISO from ClinVar PMID:25741868
- Cul9 (cullin 9): ISO from ClinVar PMID:25741868
- Get4 (guided entry of tail-anchored proteins factor 4): ISO from ClinVar PMID:32395830
- Ywhaz (tyrosine 3-monooxygenase/tryptophan 5-monooxygenase activation protein, zeta): ISO from ClinVar PMID:25741868
- Sall1 (spalt-like transcription factor 1): ISO from ClinVar PMID:28492532
- Armc9 (armadillo repeat containing 9): ISO from ClinVar PMID:25741868
- Map3k7 (mitogen activated protein kinase kinase kinase 7): ISO from ClinVar PMID:25741868
- Arid1a (AT-rich interaction domain 1A): ISO from ClinVar PMID:28492532
- Fgfr2 (fibroblast growth factor receptor 2): ISO from ClinVar PMID:16418739
- Trpv4 (transient receptor potential cation channel, subfamily V, member 4): ISO from ClinVar PMID:19232556
- Set (Set nuclear proto-oncogene): ISO from ClinVar PMID:25741868
- Alpl (alkaline phosphatase, biomineralization associated): ISO from ClinVar PMID:10332035
- Ep300 (EP300 lysine acetyltransferase): ISO from ClinVar PMID:25741868
- Inppl1 (inositol polyphosphate phosphatase-like 1): ISO from CTD; ISO from OMIM; ISO from ClinVar PMID:23273567
- Sox9 (SRY-box transcription factor 9): ISO from ClinVar PMID:25741868

Genes annotated directly: ISO from ClinVar (5):
- Bmp2 (bone morphogenetic protein 2)
- Frmpd4 (FERM and PDZ domain containing 4)
- Med23 (mediator complex subunit 23)
- Pik3ca (phosphatidylinositol-4,5-bisphosphate 3-kinase, catalytic subunit alpha)
- Cacna1a (calcium voltage-gated channel subunit alpha1 A)

Disease: Opsismodysplasia
Opsismodysplasia is a rare skeletal dysplasia involving delayed bone maturation. Clinical signs observed at birth include short limbs, small hands and feet, relative macrocephaly with a large anterior fontanel, and characteristic craniofacial abnormalities including a prominent brow, depressed nasal bridge, a small anteverted nose, and a relatively long philtrum. Death in utero or secondary to respiratory failure during the first few years of life has been reported, but there can be long-term survival. Typical radiographic findings include shortened long bones with delayed epiphyseal ossification, severe platyspondyly, metaphyseal cupping, and characteristic abnormalities of the metacarpals and phalanges.
Identifier: DOID:9002202
Synonyms: INPPL1-RELATED CONDITION; INPPL1-RELATED DISORDERS; OPSMD
Parent terms: is a osteochondrodysplasia
